Organism: Schizosaccharomyces pombe
Source: Gene Ontology annotations
Aspect: biological process
Evidence codes: IBA biological aspect of ancestor

Genes annotated directly (1):
- dcn1: involved in, IBA

GO term: positive regulation of protein neddylation
Any process that activates or increases the frequency, rate or extent of protein neddylation.
Identifier: GO:2000436
Synonyms: positive regulation of RUB1-protein conjugation
Parent terms: is a positive regulation of protein modification by small protein conjugation or removal; is a regulation of protein neddylation
Regulates: positively regulates protein neddylation
